decreased incidence of tumors by ionizing radiation induction
Mus musculus, Mouse Genome Informatics, Mammalian Phenotype annotations of single-gene genotypes

lower than normal frequency of tumor incidence induced by radiation in which the individual particle or photon carries sufficient energy to completely remove an electron from its orbit; common types of this radiation include gamma-rays and X-rays

Identifier: MP:0004503
Synonyms: decreased incidence of ionizing radiation-induced tumors; decreased incidence of ionizing radiation-induced tumours; decreased incidence of tumours by ionizing radiation induction; reduced incidence of ionizing radiation-induced tumors; reduced incidence of ionizing radiation-induced tumours
Parent terms: is a decreased incidence of induced tumors; is a abnormal response to radiation

Genes whose perturbation gives this phenotype (2):
- Cdkn1a (cyclin dependent kinase inhibitor 1A): Cdkn1a<tm1Tyj>/Cdkn1a<tm1Tyj> PMID:11507077
- Cops6 (COP9 signalosome subunit 6): Cops6<Gt(RRI087)Byg>/Cops6<+> PMID:21317535
